# hsa-miR-302b

Organism: Homo sapiens
Source: Harmonizome dataset TargetScan Predicted Conserved microRNA Targets
Set type: microRNA
Association: target gene-microRNA associations predicted using conserved miRNA seed sequences
Measurement: association by computational motif search

Genes (837):
ASF1A, CROT, SETBP1, ZC3H13, TGFBR2, MCCD1, EEIG2, A1CF, CD44, KDM1B, PHKA1, VDR, GPM6A, UBE2B, LRIT1, DYRK4, TSEN34, TMEM170B, PARP8, LATS2, SASH1, PLEKHS1, MPC1, LRP2, ELAVL2,
PDIK1L, PRDM8, LEFTY1, CUX2, PRDM4, ARHGAP30, MARCHF5, FGD4, ZNF292, ZBTB5, HIF1AN, C2orf69, ATF6B, TOX, DDHD1, DCX, ASF1B, STK17B, PAK5, SI, NHLRC2, ZNRF3, ST3GAL5, RSBN1L, C9orf72,
DPP8, SLC14A1, EDNRB, GALNT3, TMTC2, MTUS1, LAMA3, MTCH2, TIPARP, NR2C2, ZNF473, ACTR8, UNC80, ISM2, ASAP1, RAB11FIP5, LEFTY2, RDX, RELA, RPS6KA3, MBD2, HIPK3, MKNK2, KAT2B, RASSF2,
POLK, RSRC2, SNRK, BTG1, PBX3, SHROOM1, LHX6, HMBOX1, DUSP2, ZBTB11, MYCN, DENND5B, ZNF260, GPR6, TRIP11, ANKRD50, PTPDC1, DCAF12, ZFYVE26, SENP1, JPT1, NFYA, SSX2IP, STRIP2, RNF180,
LCOR, ATAD2, NFIB, MSANTD4, TNRC18, AKAP5, GPR12, TMEM100, SAR1B, RGMA, RAD18, TIAM1, PHC3, WDR26, ITFG1, TRIM66, PRRG1, FZD3, HS3ST4, PLCL1, TAGAP, IRF2, PIP4K2A, EXPH5, RRAGD,
TWF1, FMR1, UNK, ZNF25, PBK, KPNA2, IFNLR1, CXCL14, NCOA7, DYNLT3, SYDE1, AHR, ISM1, VSX1, PCGF5, BNIP3L, ARHGEF17, VLDLR, RSBN1, RALGDS, ITGB3, FOXO3, RBL1, REST, TRIM36,
RYR2, AMER2, GALNT17, IRAK4, SPOP, DERL2, RNF6, LCORL, PPARA, IRF9, GPR146, E2F5, TP73, TRAPPC14, GOLGA1, CFL2, TFAP4, SRSF12, PRR16, USP42, BCL6, E2F7, GNPDA2, AK2, FOXL2,
EIF2S1, FYCO1, SYNC, PDCD4, AHNAK, PKD2, TIMP3, RBMS2, LYST, INTS6, RAB22A, MED12L, TLCD3A, OTUD1, MNT, CDCA7, RGMB, PPP3R1, JRKL, ARHGEF3, ANO6, STX16, CYP26B1, PGBD5, SOS1,
HAUS8, CMTR2, ZMYND11, ZNF597, PLAGL2, WDCP, SYNPO2, WDR37, FBXL4, USP24, TCF7L1, TET1, PFKP, MXD1, DCAF7, NOL4L, ARID5B, SUCO, SLITRK3, MKRN1, SAMD12, MAP3K2, BARX2, MFN2, CORIN,
DMTF1, DNAJA2, NPAS3, UBN1, ACBD5, UBE2W, UBE2Q2, ZNF367, SLAIN2, SNX9, FAM219B, POPDC1, ITGB8, BCL6B, KMT5C, MYO1D, ADRB1, FGD5, ZFPM2, ZNF800, ECT2, LMO3, HCFC2, SDC1, TAPT1,
MLLT6, ZBTB33, TP53INP1, CHN2, MCL1, OXR1, CNN1, ST8SIA2, ZBTB21, SRPRB, MEF2C, SLC16A6, ZNF566, SHCBP1, TSHZ3, FRMD4B, SNX21, NHLH2, CXCL12, ACSL6, ESR1, IPO7, CXCL8, PLEKHA3, NR4A2,
SLC22A23, REEP3, CRIM1, NR2C1, SLC33A1, SPRYD3, SIK1, C3orf18, PCDH7, FOXJ3, SNX8, SLC39A6, C2CD2, ARHGEF10, TMEM123, NR2E1, GUCY1A1, ZNF148, RPS6KA6, CLIP4, SPOPL, HNRNPUL2, IQSEC1, HLF, MINK1,
DRD1, LUC7L2, YTHDF3, PTCHD1, EPHA2, GGACT, CYBB, GNG12, EMSY, KCNJ8, TAOK2, ZBTB44, BAMBI, TSHZ2, TCEAL1, ST3GAL1, ITPRIPL2, LCLAT1, FSTL5, NTN4, ZNF2, NHSL3, PAM, EFCAB5, KIF26B,
RPS6KA1, TNKS2, HAUS6, TMCC1, GDF11, RND3, PPP6C, TMUB2, SUV39H1, PAG1, CDC23, UBE2J1, GNB5, PHACTR4, SLC40A1, SCN5A, TXNIP, FOXF2, ADAMTS18, ABCA1, RAB8A, ARHGEF7, WFS1, QTMAN, CTSA,
RELL1, KLF3, CDC40, SMAD2, EGLN1, SYTL4, ZBTB7A, LYSMD3, WDR20, GOLM2, LEF1, MMP24, GPR180, SKIDA1, CELF2, ZC3H12C, PALS1, ZNF12, POLQ, ADAM9, NECAP1, PIGA, MEX3A, SMARCC2, SCD5,
ABHD3, PTPN21, ERI1, IKZF2, APP, RHOC, RASGEF1A, SH2D5, METAP1, RTN1, STXBP5L, MARCHF8, PRMT6, TARDBP, KMT2C, FZD6, TLX1, SNX5, IRAK2, ERICH3, RABEP1, USP53, ARL4C, MAP3K1, NFATC3,
FBXO11, UNKL, TRPV6, PPP1R37, GALNT10, MRPS25, CORO2B, PDCD1LG2, LHX8, PLSCR4, AFF2, HNRNPUL1, PRRT2, SS18L1, INO80, RAPGEFL1, TRPS1, RSF1, CMPK1, GAB2, TOX3, POLR3G, KCNMA1, ARID4A, GLIS3,
DCUN1D1, SLC16A9, KLHL28, RECK, ESRP1, SLC46A2, TNFAIP1, SLC16A12, TMEM64, SRCIN1, MBNL2, ASXL2, TLE4, ZKSCAN1, SYAP1, PTGDR, TRIM8, NHLRC3, TRAPPC2, RNLS, CAMTA1, CIPC, PKN2, RBM25, ZNFX1,
RAPGEF2, ZDHHC8, ARID4B, KIAA1549, IGDCC3, SLC25A27, MFAP3L, SYDE2, SLC46A3, RIMKLA, AKTIP, RORB, RB1CC1, HOXB13, TRIM44, TUSC3, JAZF1, TMEM167A, ULK1, RNF216, PRDM16, GPR137C, POU6F1, FRMD4A, NKX3-1,
BORCS7, TXLNA, ZFPM1, ANKRD13C, BSCL2, CYBRD1, TP63, NEK9, ITGB4, MYLK, BRMS1L, CUL3, SLC35E1, ZFTA, FAT4, CEP128, IMPG2, ANKRD54, TMEM25, ASH1L, RNF38, KIF3B, CHAF1A, STK38L, HDAC4,
SQSTM1, TANC2, MBNL1, FMNL3, BICRAL, MIER3, MYT1L, QSER1, ORMDL3, CCDC88A, CRTC2, RGL1, OCRL, ZNF362, FAM78A, ZBTB9, LRP8, MCM3, UVRAG, PAFAH2, ATP2C1, TBCEL, CDK2, MTF1, DKK1,
LMX1A, FOXJ2, RAB5C, ZNF385A, RETREG3, KREMEN1, MICAL3, ZNF180, P2RX4, SLC49A4, UPF3A, DPP3, AKT1, PKD1, SCN2A, TRIR, TVP23B, CCND2, DAZAP2, AJUBA, SAMTOR, NELFE, CPEB3, BCL11B, RBM33,
SLC2A4, HOOK3, BNC1, PSD3, UBASH3B, GLS, IRX4, OTUD7B, RAB6A, TRIM2, ANAPC16, ZNF512B, HP1BP3, CDK19, ARHGAP29, DNAJC27, ARL4A, SLC22A5, MAP3K14, GDA, ZRANB1, CC2D1A, ENDOD1, IRF2BP2, PHLPP2,
EPHA5, PHYHIPL, KPNA1, RHO, RAD23B, HOXB3, ARHGAP24, RPS6KA2, B4GALT6, KANSL1, ACTR1B, FGF9, WIPF2, PFN2, RAPGEF5, YOD1, TBC1D20, KLHL18, HK1, ELOA, PDK3, ARHGEF18, SETD7, DCDC2, FAM117A,
KLHL15, TET2, BLCAP, TTPAL, SYT14, TBC1D8B, SPRED1, TOB2, TCF20, OSTM1, EZH1, CPEB2, HIVEP2, SYNRG, NR2F2, CDV3, ABRAXAS2, MARK2, TRHDE, TUSC2, SLC6A9, MIGA2, MAP3K11, ZNF697, ARX,
PHF6, APBB2, INHBB, BAHD1, AGFG2, OSBPL5, NFIA, TESK2, UTP25, ALKBH5, PLAG1, TET3, ZBTB43, PPP1R10, FBXO41, NAPEPLD, PURB, TNS1, TVP23C, LRP4, TRAFD1, AGO1, CCNJ, ZBTB41, USP46,
JOSD1, UBE2R2, PPARGC1B, MSL1, EFNB3, BCL7A, NCOA3, OSBP2, CREB5, SIPA1L3, WDR45, SLC6A15, RAB11A, ASB1, MAP1B, HS2ST1, ZNF436, CCND1, SIRPA, DPYSL5, CPEB4, ZBTB18, PXYLP1, BMPR2, ERO1B,
ABI2, CREBRF, ZFP91, E2F1, CRK, SNTB2, CUX1, AP1M1, CNNM3, PSEN1, WEE1, NR4A3, UBE3A, TRERF1, ATG7, VEGFA, MTMR3, PAK2, KDM2A, CFAP44, PEAK1, DGKE, ZMYM2, STK40, FEM1C,
ELK4, ALX4, TP53INP2, PPP1R9A, NEUROD4, AEBP2, MBNL3, KLF12, ZFHX4, SNX30, GATAD2B, CYB561D1, E2F2, RUBCN, HEG1, INO80D, ZNF518A, ZBTB47, MYRF, PRKACB, ZFP3, ERBB4, APC, SP3, NNAT,
FOXP1, FNDC3A, SLC9A2, TTC9, MIB1, GIGYF1, EIF5, ANKRD52, DNAJC9, TENT5C, NRARP, RUNX1, CERS6, KSR2, RUNX3, TAL1, CORO2A, LYRM2, CAMSAP1, MYBL1, LYPD6, EFNB2, CREB1, PTPRD, PDLIM5,
CDC25A, FBXO10, UBN2, LARP4, HMGXB3, KMT2A, OPCML, FOXK2, PLXNA1, ZNF862, BLTP3A, BCAT1, AGPS, AAK1, AGAP2, TNRC6B, ATXN7L1, POU2F1, HAPSTR1, ANKRD13B, NUFIP2, PCBP3, TTC33, PLCXD3, PLEKHM1,
ATP2B2, DCUN1D5, YPEL2, ACVR1C, EPHA7, LIF, ABL2, GRHL2, GPC6, KIAA0513, SLC24A2, TAOK1, SBF1, ATXN1, BCL11A, DLGAP2, CDH6, VAPA, TNRC6C, RAB11FIP1, EIF4B, FAM168B, SBNO1, IP6K1, BNC2,
CADM2, ZFX, PAN3, BTBD7, KLF13, E2F3, ETV1, GFAP, UHMK1, ZNF652, DCANP1, KCNA1, RUNX2, ZNF236, PIK3R3, NALF2, IGF2BP1, MAML1, GATC, SCRT2, RORA, ST8SIA3, BCL2L11, SLC38A1, PRRX1,
ZCCHC24, FRS2, HIP1, SEC62, EEIG1, LONRF2, CTDSPL, MDM4, BTBD9, NLGN2, HIC2, CNOT6

Link: http://www.targetscan.org/cgi-bin/targetscan/vert_70/targetscan.cgi?mirg=hsa-miR-302b
